Organism: Homo sapiens
Source: ChEA3 tissue library, other lower GI
Content: genes co-expressed with the factor in samples of this tissue

Co-expressed genes (300):
DNAI2, FHAD1, CCDC78, DRC3, CAPS, TMEM190, RSPH1, CIMIP2B, TEKT1, CFAP276, CFAP251, CIMAP3, NUDT17, HOATZ, DNAI1, ZMYND10, MAPK15, ARMC3, CDHR4, CFAP53, DRC1, CFAP46, LRRC71, CFAP126, SPAG17,
CAPSL, DNAAF1, VWA3A, TPPP3, RP11-467J12.4, CFAP157, LRRIQ1, CFAP221, C1orf87, MORN5, SNTN, CFAP144, CCDC146, SAXO4, DNAAF4, TSNAXIP1, LRRC46, LRRC23, LDLRAD1, CFAP45, OFD1, CFAP57, GNAS, MAGI1, DYDC2,
FAM81B, MNS1, WDR38, CCDC34, DMKN, NPDC1, SPAG8, ARHGAP8, MSX1, CFAP52, SPA17, DNAJB13, NEK5, CFAP107, TEKT2, ERLN, ODAD4, ANKUB1, RIIAD1, ROPN1L, CFAP210, TUBB4B, NAPSB, CCDC170, DENND6B,
CFAP90, MFSD2A, MS4A8, DRC11, WDR93, EFCAB12, CETN2, ENKUR, KRT8P28, DYNC2I1, ECI1, SVIP, CFAP95, CIMIP1, LPAR3, RIBC2, C11orf16, DRC12, PPP1R42, SPOUT1, ARRDC1, ANKRD66, DLEC1, SPMIP6, CCDC40,
ZFHX2, DLX5, ZBBX, ANAPC16, SYTL1, LRRC10B, RSPH9, TUBA4B, CFAP65, PIERCE1, ZRSR2, PLIN5, RASEF, GIGYF2, DNAI7, DRC7, DNAAF11, RHPN1, FANK1, DRC2, CDHR3, FRMPD2, CFAP77, DNALI1, RNFT2,
MORN3, CFAP74, IFT54, CFAP299, ZMYND8, RHEX, HID1, CCDC24, CALML4, TTLL10, ADGB, SPATA33, SRRM1, THEM4, SMIM22, PLPP2, FOXJ1, LTO1, PFDN6, VWA3B, CCDC191, CIMIP2C, HOXB7, C6orf118, DYNLRB2,
CCNO, CR392000.1, CCDC33, CFAP100, HMGB1P39, PSENEN, KCTD1, CARS2, HMGN3, DNAAF3, IHO1, DHRS7B, RSPH14, BAIAP3, PIR, SULT2B1, TSLIG3C, SLC25A35, LRTOMT, KIF27, NME7, HYDIN, AFMID, DCDC1, SERINC2,
ODAD1, CEP104, BBOF1, RIBC1, LCN12, TIPE1, WFDC2, CUEDC1, TTC29, SRGAP3, CFAP96, CFAP298, SH3GLB2, C21orf58, DNAH12, DNAH5, MORN2, CIBAR2, SPEF1, GRAMD2A, PAX2, DRC9, C22orf15, DNAH10, ANKFN1,
DCDC2B, MT-ND3, HEBP2, ARHGEF35, CRACR2B, PRR29, CITED4, RAD9A, NEK8, CIRSR, HOXB4, SLC35E3, MOK, SNX22, MPHOSPH8, UPF2, DECR2, PTPN2, KCNG1, DYNC2I2, OSCP1, WDR90, DNAH3, AK9, BICDL2,
OPA3, NSRP1, TUBGCP2, RSPH4A, NOXA1, HINFP, RABL6, HSPBP1, CCDC13, CD164L2, EMX2, HOXB6, CIMAP1B, CIMIP5, ORC6, SLC5A10, NEIL1, GGA1, TRAPPC2, LRRFIP1, RNASET2, ARSD, MUC1, RNF8, C20orf96,
KCNRG, RP11-435I10.4, LARP1B, PLEKHB1, STPG1, CDK11A, TP53AIP1, CD200, SHISA8, CIMIP6, HEY2, NHERF2, HMGB1P5, PRR34, KIF19, HMGN1P38, FAM174B, SH2B1, ELAPOR1, ANKRD11, RFX2, TTC16, PHACTR4, ARFIP2, SERPINA6,
SLC26A4, LRRC74B, DGLUCY, SYAP1, HNRNPM, AC006978.6, TRIM41, MOGAT1, RSPH3, CFAP161, SOX17, NWD1, MTRNR2L4, MTCO2P22, CRACDL, NARF, URAHP, RASSF7, SPPL2B, MAP3K19, PPIL6, SYNGR2, ACOX3, TLCD2, SDCCAG8

Transcription factor: CCDC17 (coiled-coil domain containing 17)
